miR-483-3p.1 (seed ACUCCUC)
Homo sapiens, TargetScanHuman 8.0

Members: hsa-miR-483-3p.1 CACUCCUCUCCUCCCGUCUUCU

Method: default predictions from seed matches in 3' UTRs; a lower score predicts stronger repression

Cumulative weighted context++ score -0.4 or lower (18):
DAD1, FBXO28, FGFR2, GPC2, HELLS, ISM2, LCMT2, NHP2, NPFFR1, NRG1, PIP4K2C, RAMP2, SLC18A1, SS18L2, TGIF2LY, TSPAN3, UQCRQ, VPS54

Score from -0.4 to -0.2 (51):
- SEC14L2 (SEC14 like lipid binding 2)
- HSH2D (hematopoietic SH2 domain containing)
- TIFAB (TIFA inhibitor)
- RPE (ribulose-5-phosphate-3-epimerase)
- CPD (carboxypeptidase D)
- RNF32 (ring finger protein 32)
- SLC6A6 (solute carrier family 6 member 6)
- IQSEC2 (IQ motif and Sec7 domain ArfGEF 2)
- MSL2 (MSL complex subunit 2)
- FBXO24 (F-box protein 24)
- STAT1 (signal transducer and activator of transcription 1)
- PMEPA1 (prostate transmembrane protein, androgen induced 1)
- PAM (peptidylglycine alpha-amidating monooxygenase)
- RCAN2 (regulator of calcineurin 2)
- CDK20 (cyclin dependent kinase 20)
- DDX6 (DEAD-box helicase 6)
- AC174470.1
- DCTN3 (dynactin subunit 3)
- CNOT7 (CCR4-NOT transcription complex subunit 7)
- SEMA3A (semaphorin 3A)
- CTNNB1 (catenin beta 1)
- NUP62CL (nucleoporin 62 C-terminal like)
- LBH (LBH regulator of Wnt signaling pathway)
- ZBTB12 (zinc finger and BTB domain containing 12)
- AGPAT4 (1-acylglycerol-3-phosphate O-acyltransferase 4)
- PCBD2 (pterin-4 alpha-carbinolamine dehydratase 2)
- ZNF449 (zinc finger protein 449)
- MEX3C (mex-3 RNA binding family member C)
- RTL5 (retrotransposon Gag like 5)
- DBN1 (drebrin 1)
- CYP3A5 (cytochrome P450 family 3 subfamily A member 5)
- NDOR1 (NADPH dependent diflavin oxidoreductase 1)
- UPF3B (UPF3B regulator of nonsense mediated mRNA decay)
- MDM4 (MDM4 regulator of p53)
- GAP43 (growth associated protein 43)
- CTDSPL2 (CTD small phosphatase like 2)
- SDF4 (stromal cell derived factor 4)
- RPS24 (ribosomal protein S24)
- DCANP1 (dendritic cell associated nuclear protein 1)
- DIP2B (DIP2 acetate--CoA ligase B (putative))
- ABCA9 (ATP binding cassette subfamily A member 9)
- HM13 (histocompatibility minor 13)
- U2AF2 (U2 small nuclear RNA auxiliary factor 2)
- CHSY3 (chondroitin sulfate synthase 3)
- CDK4 (cyclin dependent kinase 4)
- RNF24 (ring finger protein 24)
- BBC3 (BCL2 binding component 3)
- IL23R (interleukin 23 receptor)
- KLF7 (KLF transcription factor 7)
- TAL1 (TAL bHLH transcription factor 1, erythroid differentiation factor)
- ZBTB4 (zinc finger and BTB domain containing 4)

Score weaker than -0.2, or not scored (74):
- AAK1 (AP2 associated kinase 1)
- ABHD14B (abhydrolase domain containing 14B)
- ACOT13 (acyl-CoA thioesterase 13)
- AEBP2 (AE binding protein 2)
- AFF1 (ALF transcription elongation factor 1)
- AHR (aryl hydrocarbon receptor)
- AHSA2P (activator of HSP90 ATPase homolog 2, pseudogene)
- ARHGAP44 (Rho GTPase activating protein 44)
- ATXN1 (ataxin 1)
- CAPRIN1 (cell cycle associated protein 1)
- CCDC85C (coiled-coil domain containing 85C)
- CLCN6 (Cl-/H+ antiporter 6)
- CNIH2 (cornichon family AMPA receptor auxiliary protein 2)
- COLQ (collagen like tail subunit of asymmetric acetylcholinesterase)
- DYRK2 (dual specificity tyrosine phosphorylation regulated kinase 2)
- ETV3 (ETS variant transcription factor 3)
- EXOC7 (exocyst complex component 7)
- FOSL2 (FOS like 2, AP-1 transcription factor subunit)
- FRMPD4 (FERM and PDZ domain containing 4)
- FRRS1L (ferric chelate reductase 1 like)
- GDF11 (growth differentiation factor 11)
- HNRNPA3 (heterogeneous nuclear ribonucleoprotein A3)
- HNRNPR (heterogeneous nuclear ribonucleoprotein R)
- HOMEZ (homeobox and leucine zipper encoding)
- IER5 (immediate early response 5)
- ITPRIPL1 (ITPRIP like 1)
- KCMF1 (potassium channel modulatory factor 1)
- KRAS (KRas proto-oncogene, GTPase)
- KRT77 (keratin 77)
- LRRC8C (leucine rich repeat containing 8 VRAC subunit C)
- LUC7L (LUC7 like)
- MLLT1 (MLLT1 super elongation complex subunit)
- MRPL17 (mitochondrial ribosomal protein L17)
- MTMR3 (myotubularin related protein 3)
- MYO18A (myosin XVIIIA)
- NCBP3 (nuclear cap binding subunit 3)
- NRGN (neurogranin)
- PEG10 (paternally expressed 10)
- PLXND1 (plexin D1)
- POLR2F (RNA polymerase II, I and III subunit F)
- PRXL2C (peroxiredoxin like 2C)
- QSOX1 (quiescin sulfhydryl oxidase 1)
- RAB10 (RAB10, member RAS oncogene family)
- RAB15 (RAB15, member RAS oncogene family)
- RAB6B (RAB6B, member RAS oncogene family)
- RGS9BP (regulator of G protein signaling 9 binding protein)
- ROBO2 (roundabout guidance receptor 2)
- ROCK1 (Rho associated coiled-coil containing protein kinase 1)
- RP11-766F14.2
- RTF2 (replication termination factor 2)
- S100A2 (S100 calcium binding protein A2)
- SHB (SH2 domain containing adaptor protein B)
- SHC3 (SHC adaptor protein 3)
- SMARCD1 (SWI/SNF related BAF chromatin remodeling complex subunit D1)
- SMC1A (structural maintenance of chromosomes 1A)
- SPTSSA (serine palmitoyltransferase small subunit A)
- SRGAP1 (SLIT-ROBO Rho GTPase activating protein 1)
- STEEP1 (STING1 ER exit protein 1)
- STK40 (serine/threonine kinase 40)
- TENM3 (teneurin transmembrane protein 3)
- TNPO2 (transportin 2)
- TNPO3 (transportin 3)
- TP73 (tumor protein p73)
- TPM3 (tropomyosin 3)
- TTPAL (alpha tocopherol transfer protein like)
- TYRO3 (TYRO3 protein tyrosine kinase)
- VPS53 (VPS53 subunit of GARP complex)
- VSIG4 (V-set and immunoglobulin domain containing 4)
- XPO1 (exportin 1)
- XYLT1 (xylosyltransferase 1)
- ZCCHC24 (zinc finger CCHC-type containing 24)
- ZNF226 (zinc finger protein 226)
- ZNF446 (zinc finger protein 446)
- ZZEF1 (zinc finger ZZ-type and EF-hand domain containing 1)
